Gene set: mmu-miR-5136
Species: Mus musculus
Database: Enrichr library TargetScan microRNA 2017
Set type: predicted targets of a microRNA
Resource: http://www.targetscan.org/

Genes (183):
Aagab, Aak1, Abhd10, Abi3bp, Abl2, Actl7b, Actr1a, Adamts18, Als2, Ankrd12, Arhgap42, Arhgef6, Arpp19, Atp23, Atp6v1c1, B4galt6, Bbx, Bltp3a, C11ORF94, C2ORF72, Cav3, Ccn4, Ccnd2, Chmp4b, Cilk1,
Cisd2, Cnksr3, Col10a1, Col5a3, Colec12, Cplx1, Derl3, Dio2, Dlg1, Dnaja3, Dpf2, Dram1, Eloa, Elovl2, Enc1, Eri2, Ermp1, Exoc5, F13b, Flt1, Gabrg1, Gata2, Gfer, Gk5, Gprin1,
Hipk2, Hmg20a, Hmga2, Hnf4a, Hoxd1, Hoxd8, Hoxd9, Hpse2, HTN3, Ibtk, Id4, Itk, Itm2b, Kat2b, Kcnq3, Klhl42, Krt82, Lifr, Lims1, Lin54, Lmbr1, Lmntd1, Map4k3, Mchr1, Mgat4b,
Mlf2, Mmp20, Mn1, Mpz, Mrpl3, Myoc, Nav1, Ncdn, Ndst3, Nedd4l, Nek1, Nfx1, Nkd1, Nlrp3, Npas3, Nr3c1, Nsmce3, Pacs2, Pafah2, Pak2, Pakap, Pank1, Paox, Pcdhga1, Pcdhga10,
Pcdhga11, Pcdhga12, Pcdhga2, Pcdhga3, Pcdhga4, Pcdhga5, Pcdhga6, Pcdhga7, Pcdhga8, Pcdhga9, Pcdhgb1, Pcdhgb2, PCDHGB3, Pcdhgb4, Pcdhgb5, Pcdhgb6, Pcdhgb7, Pcdhgc3, Pcdhgc4, Pcdhgc5, Pcnp, Pde10a, Phf20, Pick1, Plekhm3,
Plxna2, Ppp1r3c, Ptgr3, Ptgs2, Pus7l, Pxylp1, Tns1, Qki, Rab1a, Rab5c, Rarg, Rassf2, Rbpj, Rgn, Setbp1, Setd7, Sf3b2, Slc14a1, Slc16a2, Slc16a9, Slc24a2, Gda, Slc25a47, Slc30a4, Slc30a5,
Slc48a1, Slc5a12, Slc7a11, Slc8a3, Snx13, Sord, Sox18, Sp6, Spock2, Srd5a2, Srrm4, STATH, Stim2, Synj1, Tbcel, Tmem184b, Tmem74b, Tmod1, Tmprss11a, Tmtc2, Tnfsf10, Tnpo1, Trdmt1, Trim58, Tshz2,
Tsn, Txndc5, Ubfd1, Yaf2, Ythdf1, Zfp36l1, Zfp422, Zswim2
